Organism: Bos taurus
Source: Gene Ontology annotations
Aspect: cellular component
Evidence codes: IBA biological aspect of ancestor; IEA electronic annotation

Genes annotated directly (4):
- ENO1 (enolase 1): part of, IEA; IBA
- ENO2 (enolase 2): part of, IEA
- ENO3 (enolase 3): part of, IEA; IBA
- ENO4 (enolase 4): part of, IEA; IBA

GO term: phosphopyruvate hydratase complex
A multimeric enzyme complex, usually a dimer or an octamer, that catalyzes the conversion of 2-phospho-D-glycerate to phosphoenolpyruvate and water.
Identifier: GO:0000015
Synonyms: enolase complex
Parent terms: is a catalytic complex; part of cytosol
